positive regulation of cardiac epithelial to mesenchymal transition (GO:0062043)
Homo sapiens, miEAA, GO Annotations indirect mature

microRNAs (148):
hsa-let-7b-5p, hsa-miR-101-3p, hsa-miR-10b-5p, hsa-miR-124-3p, hsa-miR-1250-3p, hsa-miR-125a-3p, hsa-miR-1277-3p, hsa-miR-129-5p, hsa-miR-1290, hsa-miR-1305, hsa-miR-130b-5p, hsa-miR-137-3p, hsa-miR-139-5p, hsa-miR-143-3p, hsa-miR-144-3p, hsa-miR-145-5p, hsa-miR-1468-3p, hsa-miR-146a-5p, hsa-miR-150-5p, hsa-miR-153-5p, hsa-miR-181a-5p, hsa-miR-186-3p, hsa-miR-192-3p, hsa-miR-199a-5p, hsa-miR-199b-5p,
hsa-miR-200b-3p, hsa-miR-200c-3p, hsa-miR-203b-3p, hsa-miR-204-5p, hsa-miR-21-5p, hsa-miR-211-5p, hsa-miR-214-3p, hsa-miR-214-5p, hsa-miR-23b-3p, hsa-miR-24-3p, hsa-miR-26a-5p, hsa-miR-26b-5p, hsa-miR-27b-3p, hsa-miR-296-5p, hsa-miR-30a-3p, hsa-miR-30a-5p, hsa-miR-30b-5p, hsa-miR-30c-5p, hsa-miR-30d-5p, hsa-miR-30e-5p, hsa-miR-3119, hsa-miR-3149, hsa-miR-3165, hsa-miR-3167, hsa-miR-3187-3p,
hsa-miR-3202, hsa-miR-326, hsa-miR-335-3p, hsa-miR-34a-5p, hsa-miR-34b-3p, hsa-miR-34c-5p, hsa-miR-3613-3p, hsa-miR-363-3p, hsa-miR-3663-5p, hsa-miR-3675-3p, hsa-miR-375-3p, hsa-miR-378a-5p, hsa-miR-383-3p, hsa-miR-3934-5p, hsa-miR-410-3p, hsa-miR-4282, hsa-miR-4284, hsa-miR-4434, hsa-miR-4435, hsa-miR-4480, hsa-miR-449a, hsa-miR-4516, hsa-miR-4531, hsa-miR-4533, hsa-miR-4635,
hsa-miR-4680-5p, hsa-miR-4684-5p, hsa-miR-4698, hsa-miR-4701-5p, hsa-miR-4753-3p, hsa-miR-4755-3p, hsa-miR-4755-5p, hsa-miR-4768-5p, hsa-miR-4790-3p, hsa-miR-4793-5p, hsa-miR-4802-3p, hsa-miR-5003-3p, hsa-miR-5004-3p, hsa-miR-5006-3p, hsa-miR-501-3p, hsa-miR-502-3p, hsa-miR-5088-3p, hsa-miR-515-5p, hsa-miR-5196-3p, hsa-miR-519d-5p, hsa-miR-519e-5p, hsa-miR-524-5p, hsa-miR-548ae-3p, hsa-miR-548ah-3p, hsa-miR-548aj-3p,
hsa-miR-548aj-5p, hsa-miR-548am-3p, hsa-miR-548aq-3p, hsa-miR-548aw, hsa-miR-548c-3p, hsa-miR-548f-5p, hsa-miR-548g-5p, hsa-miR-548j-3p, hsa-miR-548s, hsa-miR-548x-3p, hsa-miR-548x-5p, hsa-miR-5693, hsa-miR-5695, hsa-miR-5703, hsa-miR-588, hsa-miR-607, hsa-miR-6079, hsa-miR-6131, hsa-miR-623, hsa-miR-627-3p, hsa-miR-640, hsa-miR-651-3p, hsa-miR-6514-3p, hsa-miR-6747-3p, hsa-miR-6759-3p,
hsa-miR-6761-3p, hsa-miR-6771-3p, hsa-miR-6790-3p, hsa-miR-6811-3p, hsa-miR-6817-3p, hsa-miR-6821-3p, hsa-miR-6833-3p, hsa-miR-6847-3p, hsa-miR-6873-3p, hsa-miR-6880-5p, hsa-miR-7110-3p, hsa-miR-7158-3p, hsa-miR-764, hsa-miR-767-5p, hsa-miR-7850-5p, hsa-miR-7977, hsa-miR-8063, hsa-miR-8070, hsa-miR-8071, hsa-miR-876-5p, hsa-miR-9-5p, hsa-miR-935, hsa-miR-98-5p
